# KASUGAMYCIN

Organism: Homo sapiens
Source: Probes & Drugs

Targets (5):
- MAPT (microtubule associated protein tau): biochemical pActivity 6.1
- FBXO3 (F-box protein 3): biochemical pActivity 4.7
- ALDH1A1 (aldehyde dehydrogenase 1 family member A1): biochemical pActivity 4.4
- ALOX15 (arachidonate 15-lipoxygenase): biochemical pActivity 4.7
- FFP: biochemical pActivity 4.3
